Abnormal Endolymphatic Duct Morphology MP:0006011
Mus musculus, Enrichr library MGI Mammalian Phenotype Level 4 2024

Set type: genes associated with a phenotype
Resource: http://www.informatics.jax.org/

Genes (14):
Nr4a3, Hmx2, Pax2, Gata3, Slc26a4, Lmo4, Sox9, Mafb, Fgfr2, Eya1, Tbx1, Pax3, Six1, Hmx3
